Disease: B Acute Lymphoblastic Leukemia, Philadelphia Chromosome Negative
Species: Homo sapiens
Database: DisGeNET, all sources
UMLS: C4289946
Class: Neoplastic Process

Score below 0.1, mostly text-mined (8):
ABL1, MS4A1, KRT20, ASPG, OPN1SW, BCR, CD19, ASRGL1
